# response to iron ion (GO:0010039)

Organism: Homo sapiens
Source: miEAA, GO Annotations indirect mature

microRNAs (333):
hsa-let-7a-5p, hsa-let-7b-5p, hsa-let-7c-5p, hsa-let-7d-5p, hsa-let-7e-5p, hsa-let-7f-5p, hsa-let-7g-5p, hsa-let-7i-5p, hsa-miR-100-5p, hsa-miR-101-3p, hsa-miR-103a-3p, hsa-miR-106a-3p, hsa-miR-106a-5p, hsa-miR-106b-3p, hsa-miR-106b-5p, hsa-miR-107, hsa-miR-10a-5p, hsa-miR-10b-5p, hsa-miR-1193, hsa-miR-122-5p, hsa-miR-1224-3p, hsa-miR-124-3p, hsa-miR-1252-3p, hsa-miR-125a-3p, hsa-miR-125a-5p,
hsa-miR-125b-5p, hsa-miR-126-3p, hsa-miR-1270, hsa-miR-1273h-5p, hsa-miR-1284, hsa-miR-1285-3p, hsa-miR-1304-3p, hsa-miR-1307-3p, hsa-miR-1322, hsa-miR-135a-5p, hsa-miR-136-5p, hsa-miR-138-1-3p, hsa-miR-138-5p, hsa-miR-139-5p, hsa-miR-142-5p, hsa-miR-143-3p, hsa-miR-145-5p, hsa-miR-148a-3p, hsa-miR-149-3p, hsa-miR-151a-3p, hsa-miR-153-3p, hsa-miR-153-5p, hsa-miR-1537-3p, hsa-miR-155-5p, hsa-miR-15a-3p,
hsa-miR-15a-5p, hsa-miR-15b-5p, hsa-miR-16-1-3p, hsa-miR-16-5p, hsa-miR-17-5p, hsa-miR-181a-5p, hsa-miR-181b-5p, hsa-miR-181c-5p, hsa-miR-181d-5p, hsa-miR-182-5p, hsa-miR-1827, hsa-miR-184, hsa-miR-186-5p, hsa-miR-18a-5p, hsa-miR-18b-5p, hsa-miR-1908-5p, hsa-miR-190b-5p, hsa-miR-1910-3p, hsa-miR-1915-3p, hsa-miR-192-5p, hsa-miR-193b-5p, hsa-miR-195-5p, hsa-miR-196a-3p, hsa-miR-196b-5p, hsa-miR-1976,
hsa-miR-199a-3p, hsa-miR-199a-5p, hsa-miR-199b-3p, hsa-miR-199b-5p, hsa-miR-200a-3p, hsa-miR-200b-3p, hsa-miR-200c-3p, hsa-miR-200c-5p, hsa-miR-202-3p, hsa-miR-203b-3p, hsa-miR-204-5p, hsa-miR-205-5p, hsa-miR-206, hsa-miR-20a-5p, hsa-miR-20b-5p, hsa-miR-21-5p, hsa-miR-210-3p, hsa-miR-211-5p, hsa-miR-212-5p, hsa-miR-215-5p, hsa-miR-217-5p, hsa-miR-218-5p, hsa-miR-22-3p, hsa-miR-222-5p, hsa-miR-224-5p,
hsa-miR-2392, hsa-miR-24-2-5p, hsa-miR-24-3p, hsa-miR-2681-5p, hsa-miR-2682-5p, hsa-miR-26a-1-3p, hsa-miR-27a-3p, hsa-miR-299-3p, hsa-miR-299-5p, hsa-miR-29a-3p, hsa-miR-29b-3p, hsa-miR-29c-3p, hsa-miR-3074-3p, hsa-miR-30a-3p, hsa-miR-30b-3p, hsa-miR-30b-5p, hsa-miR-30c-1-3p, hsa-miR-30c-2-3p, hsa-miR-30d-3p, hsa-miR-30e-3p, hsa-miR-3121-3p, hsa-miR-3122, hsa-miR-3128, hsa-miR-3129-5p, hsa-miR-3160-3p,
hsa-miR-3165, hsa-miR-3187-5p, hsa-miR-3190-5p, hsa-miR-329-5p, hsa-miR-338-3p, hsa-miR-339-5p, hsa-miR-33a-5p, hsa-miR-33b-5p, hsa-miR-342-5p, hsa-miR-34a-3p, hsa-miR-34a-5p, hsa-miR-34b-3p, hsa-miR-34b-5p, hsa-miR-34c-5p, hsa-miR-3609, hsa-miR-3612, hsa-miR-3614-5p, hsa-miR-365a-3p, hsa-miR-3662, hsa-miR-3663-5p, hsa-miR-3665, hsa-miR-3667-5p, hsa-miR-3668, hsa-miR-3689a-3p, hsa-miR-3689b-3p,
hsa-miR-3689c, hsa-miR-369-3p, hsa-miR-370-5p, hsa-miR-374a-5p, hsa-miR-374b-5p, hsa-miR-375-3p, hsa-miR-376c-3p, hsa-miR-378a-5p, hsa-miR-383-5p, hsa-miR-3913-5p, hsa-miR-3926, hsa-miR-3927-3p, hsa-miR-3929, hsa-miR-3934-5p, hsa-miR-411-5p, hsa-miR-423-3p, hsa-miR-424-5p, hsa-miR-4282, hsa-miR-4284, hsa-miR-429, hsa-miR-433-3p, hsa-miR-4418, hsa-miR-4421, hsa-miR-4451, hsa-miR-4458,
hsa-miR-4463, hsa-miR-4464, hsa-miR-4470, hsa-miR-4478, hsa-miR-448, hsa-miR-4487, hsa-miR-4499, hsa-miR-449a, hsa-miR-449c-5p, hsa-miR-4500, hsa-miR-450a-1-3p, hsa-miR-4511, hsa-miR-451a, hsa-miR-451b, hsa-miR-4536-5p, hsa-miR-4537, hsa-miR-4635, hsa-miR-4638-5p, hsa-miR-4649-3p, hsa-miR-4651, hsa-miR-4655-5p, hsa-miR-4662a-5p, hsa-miR-4664-5p, hsa-miR-4680-5p, hsa-miR-4696,
hsa-miR-4725-5p, hsa-miR-4726-3p, hsa-miR-4728-5p, hsa-miR-4731-3p, hsa-miR-4735-3p, hsa-miR-4736, hsa-miR-4738-3p, hsa-miR-4740-3p, hsa-miR-4748, hsa-miR-4757-5p, hsa-miR-4772-3p, hsa-miR-4789-5p, hsa-miR-4793-3p, hsa-miR-4799-5p, hsa-miR-4801, hsa-miR-484, hsa-miR-485-5p, hsa-miR-494-3p, hsa-miR-497-3p, hsa-miR-497-5p, hsa-miR-500b-3p, hsa-miR-503-5p, hsa-miR-506-3p, hsa-miR-508-5p, hsa-miR-5089-3p,
hsa-miR-509-3-5p, hsa-miR-509-5p, hsa-miR-5094, hsa-miR-5189-5p, hsa-miR-519c-3p, hsa-miR-519d-3p, hsa-miR-519d-5p, hsa-miR-522-3p, hsa-miR-545-5p, hsa-miR-548ah-5p, hsa-miR-548c-3p, hsa-miR-548s, hsa-miR-550a-3p, hsa-miR-558, hsa-miR-559, hsa-miR-5681b, hsa-miR-5692a, hsa-miR-5692b, hsa-miR-5692c, hsa-miR-5694, hsa-miR-5699-3p, hsa-miR-576-3p, hsa-miR-582-5p, hsa-miR-589-3p, hsa-miR-589-5p,
hsa-miR-608, hsa-miR-6082, hsa-miR-612, hsa-miR-6131, hsa-miR-619-5p, hsa-miR-620, hsa-miR-624-3p, hsa-miR-625-3p, hsa-miR-630, hsa-miR-640, hsa-miR-650, hsa-miR-6500-3p, hsa-miR-6501-3p, hsa-miR-6506-5p, hsa-miR-6511a-5p, hsa-miR-6512-3p, hsa-miR-6513-5p, hsa-miR-655-5p, hsa-miR-658, hsa-miR-661, hsa-miR-663a, hsa-miR-665, hsa-miR-6720-5p, hsa-miR-6737-5p, hsa-miR-6741-3p,
hsa-miR-6742-5p, hsa-miR-6744-3p, hsa-miR-6747-5p, hsa-miR-6755-5p, hsa-miR-6771-3p, hsa-miR-6777-5p, hsa-miR-6778-3p, hsa-miR-6779-5p, hsa-miR-6780a-5p, hsa-miR-6785-5p, hsa-miR-6787-5p, hsa-miR-6788-5p, hsa-miR-6790-3p, hsa-miR-6799-5p, hsa-miR-6806-5p, hsa-miR-6807-3p, hsa-miR-6808-5p, hsa-miR-6812-5p, hsa-miR-6813-3p, hsa-miR-6815-3p, hsa-miR-6819-5p, hsa-miR-6821-3p, hsa-miR-6825-5p, hsa-miR-6831-5p, hsa-miR-6843-3p,
hsa-miR-6848-3p, hsa-miR-6849-3p, hsa-miR-6860, hsa-miR-6866-5p, hsa-miR-6878-3p, hsa-miR-6883-5p, hsa-miR-6884-5p, hsa-miR-6889-5p, hsa-miR-6890-3p, hsa-miR-6893-5p, hsa-miR-7-5p, hsa-miR-708-5p, hsa-miR-7106-5p, hsa-miR-7153-3p, hsa-miR-7158-3p, hsa-miR-7160-5p, hsa-miR-764, hsa-miR-766-3p, hsa-miR-7703, hsa-miR-8055, hsa-miR-8056, hsa-miR-8066, hsa-miR-887-5p, hsa-miR-889-3p, hsa-miR-9-5p,
hsa-miR-93-5p, hsa-miR-935, hsa-miR-936, hsa-miR-939-3p, hsa-miR-940, hsa-miR-95-5p, hsa-miR-96-5p, hsa-miR-98-5p
